Organism: Mus musculus
Source: MSigDB 2026.2.Mm, GO biological process

Members (27):
Tlr9, Tgfb1, Il6st, Mir7-2, Rara, Rarg, Yipf6, Hoxa5, Gpat4, Gsdmc2, Cdh1, Rarb, C1galt1, Klf5, Tigar, Hif1a, Yap1, Mir203, Src, Prdm1, Spdef, Mir7-1, Tmigd1, Shroom3, Nkx3-2,
Dicer1, Ros1

Set: GOBP_COLUMNAR_CUBOIDAL_EPITHELIAL_CELL_DEVELOPMENT
columnar/cuboidal epithelial cell development
Exact source: GO:0002066
